ZNF266 (zinc finger protein 266)
Homo sapiens, ChEA3 tissue library, brain

Content: genes co-expressed with the factor in samples of this tissue

Co-expressed genes (300):
TEX28, RP11-449I17.9, OR51V1, RP11-68E19.1, ANKRD20A10P, FAM106DP, KRT18P37, S100G, RBBP8P1, RP11-598O12.1, RP3-492P14.2, FTOP1, RP3-419C19.3, EFCAB6, CCDC177, MRPS36P4, RPL7P42, SAMD5, TRPC2, GPATCH2L, TCP11L1, HSPA8P6, MIA, UTP20, SP6,
CMTM6, PGBD1, SENP1, RP3-348I23.3, FYRD1, ABCA12, INTS6L, RP11-793I11.1, CEP57, IGF1R, HINFP, TTC33, RP11-744K17.3, BRD8, METTL15P1, MED28P6, GAPDHP62, CAND1, VN1R82P, IFT46, SRGAP2C, ADNP, SPDYE21, RP11-726G1.1, KASH5,
MTPAP, SF3B1, CLEC4G, RPSAP33, CFAP73, NEUROG2, POGLUT1, MTCO3P11, SMPDL3A, SPDYE1, MCC, ALOX15B, SLFNL1, CTB-51E13.1, EPHA7, RP11-599J14.2, ANKRD26, RP11-749H20.3, TNS4, ZNF251, ZNF558, COQ6, KCNJ14, ZNF79, STOX1,
RNGTT, RALGAPA1P1, RP3-363L9.1, NUDT3, SEC14L3, RP11-551L14.8, ACTMAP, ATP5MGP4, NUP85, SEMA3A, ANKRD20A4P, PMS2, ROR2, GMPR2, GGNBP1, CTD-2007H13.1, WDR24, IKZF2, PAN2, H2BC21, AC008565.1, RP11-160N1.11, SPDYE7P, SEC31B, TEFM,
C6orf141, PRH2, ADGB, RP11-75L1.2, OVOS2P, GLYATL1P2, MCTP2, RP11-252I13.1, CBLB, RALGAPA2, TBL1Y, ASB4, AP3M2, PTPN22, COPS6, RBM6, TECRL, DHX36, RP11-153M7.3, RP11-123C21.2, EFCAB3, SREK1, AP000705.8, CYP2W1, ZNF662,
RPS23P10, CYP4F12, BCL2L2-PABPN1, MYC, ACSM2A, SLC22A2, MORC2, TMEM236, ZSCAN4, AASS, ZNF121, ANKRD10, STK31, TRPV3, BTN2A3P, ATF2, FKBP4P6, WTAP, TPH2, DRG1, ALPK1, FAM227A, UNC45B, PSMD4P1, KDM5A,
ZNF518A, MYOM3, C4BPB, FAM227B, MRPS17P1, C17orf58, FAM90A11, SEC14L6, GTSF1, RP11-115A14.1, C6orf62, CFAP107, GCDH, DYNAP, GORAB, XDH, FRRS1, ZFP82, ANKRD20A19P, SLC6A14, PTBP2, CLCN3P1, FAM76A, NXNL2, RP1-76C18.1,
COMMD10, GDNF, RP4-635E18.9, USHBP1, WSB1, ROPN1, PHC1, ZNF665, ABHD12B, SPDYE4, LYG2, NPM1P11, EFHC1, NFU1P2, PDXDC2P, TYSND1, ZNF66, PRDM4, PCDHB13, DENND4C, RP11-572P18.1, PBOV1, SRP54-AS1, MAB21L4, ATP10B,
TEX35, ANAPC4, ORC4, RDH16, INSL6, FAM169BP, SCART1, CYP21A2, HAUS3, ARL17A, BMS1P4, DDX12P, ANKK1, ZC3H11D, DDX51, TRMT112P7, RP11-286N22.8, UGT2A1, RP11-727A23.1, LAMA1, LAS1L, SUCLG2P4, CIBAR1P2, RP11-402K9.1, REXO1L1P,
HDAC10, KIR3DX1, CFAP69, SLFN12L, CDCA8, PAPOLA, DPT, PRRG4, HNRNPLL, RP11-139K1.2, PAXBP1, USP26, SLC34A2, FAR2P2, IDO1, ANKAR, ANKRD18B, DMRTA2, ZFAT, SLC35F5, RPL7P61, IRF2BP2, LDHB, AC005086.2, KLHL15,
GCSAML, CERKL, UBA6, SACK1C, FYB2, C9orf72, PINLYP, NKX3-1, RP11-673C5.1, RP11-193H5.8, PHIP, ANGPTL3, MCOLN3, MTERF1, GIPR, C2orf42, SH2D6, RP11-484L7.2, ACOT11, DCDC1, NUP107, UBR2, APH1B, CCZ1, RP11-290L7.3,
MIA-RAB4B, RBMXL1, LRRC37B, TRAPPC11, ELMOD2, ANXA8L1, ARHGAP15, NAT16, HTN1, ANKRD20A5P, SEPTIN14, FGF9, N4BP2, RP11-515E23.1, ZNF292, PSMC6, DDX5, LRRC28, HACD1, MAP4K5, FBXO24, PABPC1P11, MAPK1IP1L, GATAD2B, CDK2
